Disease: adrenal gland hyperfunction
Species: Xenopus laevis
Database: Alliance of Genome Resources disease annotations
Description: Excess production of ADRENAL CORTEX HORMONES such as ALDOSTERONE; HYDROCORTISONE; DEHYDROEPIANDROSTERONE; and/or ANDROSTENEDIONE. Hyperadrenal syndromes include CUSHING SYNDROME; HYPERALDOSTERONISM; and VIRILISM.
Identifier: DOID:3947
Synonyms: adrenocortical hyperfunction; Hyperadrenalism; Hyperadrenocorticism; hypercorticism; hypercortisolism
Parent terms: is a adrenal cortex disease
Child terms with annotated genes: apparent mineralocorticoid excess syndrome (1); primary hyperaldosteronism (19); Cushing Syndrome (3)
Evidence codes: IEA electronic annotation

Associated genes (5):
- avpr1b.S (arginine vasopressin receptor 1B S homeolog): marker via orthology, IEA based on AVPR1B (Hsa)
- nr3c1.S (nuclear receptor subfamily 3 group C member 1 S homeolog): implicated via orthology, IEA based on NR3C1 (Hsa)
- prkar1a.L (protein kinase cAMP-dependent type I regulatory subunit alpha L homeolog): implicated via orthology, IEA based on PRKAR1A (Hsa)
- prkar1a.S (protein kinase cAMP-dependent type I regulatory subunit alpha S homeolog): implicated via orthology, IEA based on PRKAR1A (Hsa)
- nr3c1.L (nuclear receptor subfamily 3 group C member 1 L homeolog): implicated via orthology, IEA based on NR3C1 (Hsa)

Further genes annotated to more specific terms (20):
clcn2.L slc12a1.L armc5.L gnas.S kcnj1.S kcnj5.S clcnkb.S kcnj5.L ren.S clcnkb.L cacna1h.L cacna1h.S clcn2.S bsnd.S kdm1a.S hsd11b2.L bsnd.L kcnj1.L kdm1a.L gnas.L
